# leigh disease

Organism: Homo sapiens
Source: Harmonizome dataset DISEASES Curated Gene-Disease Association Evidence Scores
Set type: disease
Association: gene-disease associations by integrating evidence from manual literature curation
Measurement: association by literature curation

A mitochondrial metabolism disease characterized by progressive loss of mental and movement abilities. Symptoms usually begin between ages of three months and two years and include loss of appetite, vomiting, irritability and seizure activity. (Human Disease Ontology, DOID_3652)

Genes (27):
NDUFS2, SURF1, COX15, NDUFA10, NDUFA12, NDUFS1, NDUFAF2, SDHA, NDUFS3, NDUFA1, COX10, NDUFAF5, PDHB, POLG, NDUFS8, LRPPRC, NDUFA2, COXFA4, TACO1, NDUFS7, PDHA1, MTFMT, PDSS2, NDUFS4, NDUFV1,
NDUFA11, FOXRED1
